# golgi membrane

Organism: Homo sapiens
Source: Harmonizome dataset COMPARTMENTS Curated Protein Localization Evidence Scores
Set type: cellular component
Association: protein-cellular component associations by integrating evidence from manual literature curation
Measurement: association by literature curation

The lipid bilayer surrounding any of the compartments of the Golgi apparatus. (Gene Ontology, GO_0000139)

Genes (415):
A4GALT, MGAT2, MGAT1, GOLGA3, GOLGA4, FUT1, FUT3, FUT4, FUT5, FUT6, FUT7, MGAT3, MGAT5, EGFR, STK24, NAA60, SREBF2, XYLT1, NCALD, UBIAD1, GOLGA2, RHBDF1, GNPTAB, LST1, TBC1D20,
USO1, B4GALT1, PITPNM1, ZDHHC17, ICA1, CAV1, CAV2, NDFIP2, CABP1, IL15RA, RND3, B4GALT3, B4GALT2, QSOX1, PMEPA1, TMEM59, PDCD10, ARFGEF2, ARFGEF1, CSPG5, B4GALT7, B4GALT4, B4GALT5, APC2, LMAN1,
YIF1A, SPPL2B, SPPL2A, GOLIM4, B3GALNT1, SURF4, GORASP2, B3GALT4, ABCA7, WHAMM, STEAP4, AFTPH, YKT6, COPZ1, COPZ2, COPG2, HEPACAM2, B3GNT1, SREBF1, RAB21, RAB26, RASSF9, CLCN3, STEAP2, C6orf89,
PSENEN, SGMS2, HRAS, CLN3, RTN3, LMAN2L, SCOC, OSBP, DIPK2A, SYBU, CD1E, SGMS1, CREB3, GRM6, NCS1, PLCE1, COPB2, COPB1, PSEN1, GALNT1, MARCHF9, CLSTN2, TMF1, TICAM2, STX16,
SLC35A1, B4GALNT1, ARFIP1, ST3GAL4, ST3GAL5, ENTPD6, ST3GAL1, CHST12, MAN1C1, ST3GAL3, CLSTN3, HACE1, ARL3, GOLGB1, STK26, B3GAT1, B3GAT2, SLC35A2, FUT2, CSGALNACT1, CSGALNACT2, RAB6A, RIC3, TAPBP, RAB36,
SCAMP5, ABO, GPHRB, GPHRA, ACER2, ACER3, PCSK7, GPSM1, AP1S1, SMPD3, GCNT2, YIPF5, RASGRP1, TNFRSF1A, TMED2, ARAP1, GBP1, ST6GAL1, LARGE1, ITM2B, SCYL1, GRB14, APH1A, ATP2C1, MAN1A1,
MAN1A2, AP1G2, SPPL3, DHCR24, RAP1GAP, TMED7, ENTPD4, HID1, ARHGAP21, SLC35C1, CHST5, RAB6B, ASAP2, CHST4, CHST2, AP2A1, B4GALT6, RER1, GBP2, SEC24B, SEC24D, VAMP4, GOSR2, C1GALT1C1, BSG,
PGAP2, WLS, SEC24A, SEC13, SLC30A5, SEC24C, PI4KA, MBTPS2, RAB2A, ST6GALNAC2, MBTPS1, COPG1, ST6GALNAC4, C1GALT1, SLC35B4, PI4KB, MGAT4B, ATF6, MGAT4C, CD74, MGAT4A, B3GALT6, BET1, FIG4, SACM1L,
DNM2, GOLGA7, TLR7, TLR8, TLR9, SLC9A7, SLC9A8, COG2, GABARAPL2, SLC33A1, GJA1, SLC35D2, AP1B1, ARF3, ARFGAP1, ZDHHC13, ARF1, HLA-DRA, ST8SIA3, TLR3, GOSR1, FURIN, MALL, HS2ST1, GBF1,
UST, AP1G1, AP1M1, AP1M2, RAB1A, HLA-DPB1, SLC30A6, SLC30A7, HYAL2, BLZF1, ST3GAL2, ST3GAL6, WIPI1, COPA, COPE, SLC35A3, NDST2, NDST1, CHPF2, ZDHHC9, STX10, HS3ST3B1, GOLPH3L, B2M, MAN2A1,
MAN2A2, ATP2C2, TMED3, NOSIP, GLG1, PREB, ZDHHC21, CHSY1, CHSY3, DSE, HLA-DQA2, HLA-DQA1, GAL3ST1, HS3ST3A1, UNC93B1, GXYLT1, FUT8, AP1S3, AP1S2, RAB8A, RAB8B, HLA-E, HLA-C, TRIM23, GLIPR2,
MANEA, HS3ST2, HS3ST5, HS3ST6, PITPNB, EXT1, EXT2, HLA-A, HLA-B, OPTN, ATP7B, GCNT3, GCNT1, GCNT4, HLA-DQB2, HLA-DQB3, HLA-DQB1, B3GAT3, CHST6, CHST7, CHST3, CHST1, HLA-G, HLA-F, NOTCH4,
CHST14, CHST15, CHST13, CHST11, HS6ST2, HS6ST1, PROS1, TPTE2, PDGFC, ARCN1, CHPF, POC1B, NOTCH3, NOTCH2, NOTCH1, CHST9, VAC14, ST8SIA4, GALNT6, B3GNT3, GALNT14, B3GNT8, HLA-DPA1, UGCG, GALNT9,
GALNT8, HLA-DRB3, SCAP, GALNT7, GALNT2, GALNT3, B3GNT4, B3GNT5, ST8SIA6, ST8SIA2, TMED10, B3GNT6, B3GNT7, PIKFYVE, SH3GL2, MAP4K2, GALNT5, GORASP1, SEC31A, SLC35B3, SLC35B2, MAPK8IP3, NCAM1, GALNT11, GALNT10,
GALNT13, GALNT12, GALNT15, CHPT1, PDGFA, HLA-DRB1, SYNRG, ARRB1, HLA-DRB4, HLA-DRB5, SAR1B, DSEL, PDGFD, PDGFB, NMNAT2, NOS3, MYO18A, KLHL12, GOLPH3, CUL3, TMED9, SLC39A13, CDC42, DOP1B, UNC50,
ACTR3, STX5, GNPTG, RAC1, SCAMP3, POFUT4, ST6GALNAC5, CLTC, BET1L, POFUT3, PRKCI, CLTCL1, BCAP31, INPP5E, SYS1, CUX1, CUX2, MFNG, SEC23A, CLTB, CLTA, VPS45, CYP2E1, SEC16A, TRAPPC3,
SEC16B, B3GALT1, RHBDD2, SLC35A5, SLC35A4, B4GALNT4, B4GALNT2, B4GALNT3, LFNG, NUMA1, ST8SIA1, RFNG, ST8SIA5, COP1, GOLGA5
